dystonia 22, adult-onset
Xenopus tropicalis, Alliance of Genome Resources disease annotations

A dystonia characterized by focal dystonia or tremor and mild cognitive impairment that has material basis in homozygous missense mutation in the TSPOAP1 gene.

Identifier: DOID:0060967
Synonyms: DYT22AO
Parent terms: is a autosomal recessive disease; is a dystonia
Evidence codes: IEA electronic annotation

Associated genes (1):
- tspoap1 (TSPO associated protein 1): implicated via orthology, IEA based on TSPOAP1 (Hsa)
